meiotic joint molecule formation
Canis lupus familiaris, Gene Ontology annotations

The conversion of the paired broken DNA and homologous duplex DNA into a four-stranded branched intermediate, known as a joint molecule, formed during meiotic recombination. These joint molecules contain Holliday junctions on either side of heteroduplex DNA.

Identifier: GO:0000709
Parent terms: is a meiotic cell cycle process; part of reciprocal meiotic recombination
Aspect: biological process
Evidence codes: IBA biological aspect of ancestor; IEA electronic annotation

Genes annotated directly (1):
- PSMC3IP (PSMC3 interacting protein): involved in, IBA; IEA
